Organism: Homo sapiens
Source: Gene Ontology annotations
Aspect: biological process
Evidence codes: IEA electronic annotation; IGI genetic interaction; IMP mutant phenotype; ISS sequence or structural similarity

Genes annotated directly (6):
- AGT (angiotensinogen): involved in, IGI with REN (has input GJA1) PMID:17416596
- ACE2 (angiotensin converting enzyme 2): involved in, IMP (has input GJD4; has input GJA1) PMID:12967627
- TBX5 (T-box transcription factor 5): involved in, ISS (occurs in His-Purkinje system; occurs in left bundle branch; occurs in right bundle branch); IEA
- CAV1 (caveolin 1): involved in, ISS (occurs in heart left ventricle; occurs in cardiac muscle cell); IEA
- IRX3 (iroquois homeobox 3): involved in, ISS (occurs in His-Purkinje system); IEA; ISS (occurs in His-Purkinje system) PMID:21825130
- CNTNAP2 (contactin associated protein 2): involved in, IMP PMID:33238150

GO term: positive regulation of gap junction assembly
Any process that activates or increases the frequency, rate or extent of gap junction assembly.
Identifier: GO:1903598
Synonyms: up regulation of gap junction assembly; up-regulation of gap junction assembly; upregulation of gap junction assembly
Parent terms: is a positive regulation of cell junction assembly; is a regulation of gap junction assembly
Regulates: positively regulates gap junction assembly
